Organism: Mus musculus
Source: Mouse Genome Informatics, Mammalian Phenotype annotations of single-gene genotypes

Genes whose perturbation gives this phenotype (25):
- Adora3 (adenosine A3 receptor): Adora3<tm1Jbsn>/Adora3<tm1Jbsn> PMID:12817015
- C3ar1 (complement component 3a receptor 1): C3ar1<tm1Cge>/C3ar1<tm1Cge> PMID:10984054; C3ar1<tm1Raw>/C3ar1<tm1Raw> PMID:12421977
- Calca (calcitonin/calcitonin-related polypeptide, alpha): Calca<tm1Hku>/Calca<tm1Hku> PMID:12376349
- Card11 (caspase recruitment domain family, member 11): Card11<tm1Xav>/Card11<tm1Xav> PMID:16751370
- Ccr1 (C-C motif chemokine receptor 1): Ccr1<tm1Cge>/Ccr1<tm1Cge> PMID:15593301
- Ccr2 (C-C motif chemokine receptor 2): Ccr2<tm1Ifc>/Ccr2<tm1Ifc> PMID:10438957
- Cox4i2 (cytochrome c oxidase subunit 4I2): Cox4i2<tm1Hutt>/Cox4i2<tm1Hutt> PMID:22730437; Cox4i2<tm1Hutt>/Cox4i2<+> PMID:22730437
- Cxcr2 (C-X-C motif chemokine receptor 2): Cxcr2<tm1Mwm>/Cxcr2<tm1Mwm> PMID:12626595
- Gstcd (glutathione S-transferase, C-terminal domain containing): Gstcd<tm1b(EUCOMM)Wtsi>/Gstcd<tm1b(EUCOMM)Wtsi> PMID:31513609
- Ifng (interferon gamma): Ifng<tm1Ts>/Ifng<tm1Ts> PMID:9806748
- Il10 (interleukin 10): Il10<tm1Cgn>/Il10<tm1Cgn> PMID:10811896
- Il13ra1 (interleukin 13 receptor, alpha 1): Il13ra1<tm1Twy>/Y PMID:18066066
- Il17rb (interleukin 17 receptor B): Il17rb<tm1Tgi>/Il17rb<tm1Tgi> PMID:22346732
- Il33 (interleukin 33): Il33<tm1Snak>/Il33<tm1Snak> PMID:20937871
- Il4 (interleukin 4): Il4<tm2.1Kubo>/Il4<tm2.1Kubo> PMID:21131966
- Il5 (interleukin 5): Il5<tm1Kopf>/Il5<tm1Kopf> PMID:8551223
- Kit (Kit proto-oncogene receptor tyrosine kinase): Kit<W>/Kit<W-v> PMID:12817015
- Ltb4r1 (leukotriene B4 receptor 1): Ltb4r1<tm1Tksh>/Ltb4r1<tm1Tksh> PMID:16177061
- Ngfr (nerve growth factor receptor (TNFR superfamily, member 16)): Ngfr<tm1Jae>/Ngfr<+> PMID:11724766
- P2ry14 (purinergic receptor P2Y, G-protein coupled, 14): P2ry14<tm1.1Shbg>/P2ry14<tm1.1Shbg> PMID:24993824
- Prkcq (protein kinase C, theta): Prkcq<tm1Litt>/Prkcq<tm1Litt> PMID:15528385
- Riox2 (ribosomal oxygenase 2): Riox2<tm1Mtsun>/Riox2<tm1Mtsun> PMID:23748603
- Serpinb3a (serine (or cysteine) peptidase inhibitor, clade B (ovalbumin), member 3A): Serpinb3a<tm1Gsil>/Serpinb3a<tm1Gsil> PMID:21126757
- Tcra-J (T cell receptor alpha, joining region): Tcra-J<tm1Tgi>/Tcra-J<tm1Tgi> PMID:12902459; Tcra-J<tm1Tgi>/Tcra-J<tm1Tgi> PMID:22346732
- Tnfaip6 (tumor necrosis factor alpha induced protein 6): Tnfaip6<tm1Cful>/Tnfaip6<tm1Cful> PMID:23118230

Phenotype: decreased airway responsiveness
less easily provoked into bronchoconstriction during bronchial provocation testing
Identifier: MP:0002335
Synonyms: airway hyporesponsiveness; reduced airway responsiveness
Parent terms: is a abnormal airway responsiveness
